Organism: Homo sapiens
Source: Harmonizome dataset GDSC Cell Line Gene Expression Profiles
Set type: cell line
Association: gene-cell line associations by differential expression of gene across cell lines
Measurement: gene expression by microarray

High expression (97):
ADAM12, HSPB7, CENPI, ZNF281, PPP1R7, DIPK1A, RIPK1, STEAP3, ANTXR1, IFI44, EHD4, CCN4, FAP, OAS3, BMP1, BPNT2, MTMR4, SMU1, OLFML2B, SERPINH1, TRPC1, GLT8D2, KCTD9, LMAN2L, STAM2,
ADAMTS2, ADGRA2, RSAD2, ACAT2, OAS2, POGLUT2, RPN1, GALNT10, LINC00312, GRAMD2B, NCAPG2, DSE, STAT2, ARHGEF10, BTN3A2, EXTL2, ACVR1, P3H1, LRRC17, SFRP4, IFIT5, PIP5K1A, INSIG1, ATP10A, XAF1,
SSR3, RAB23, ATP8B2, LMCD1, PJA2, GABRA3, TPST1, PCYT1A, IFI44L, CYTL1, GBP1, LRRC15, VCP, MEOX2, SNRNP40, ATP6V1B2, ARPC5, PPP5C, THBS1, DZIP1, TMEM39A, CXCL12, DNAJC13, NDST1, COL3A1,
COL4A1, TRAM2, PODNL1, PHTF1, FGF1, SAMHD1, MX1, DCTN6, FDPS, DTWD1, LOXL1, SENP5, KPNA4, CASP8AP2, BTN3A3, YY2, PDIA5, USP18, COPG1, TRIP12, NRP2, COL1A1

Low expression (426):
FARP2, HMGA1, OR12D2, TUT1, CEACAM7, NUBP2, SULT1E1, POU3F1, CNNM1, SH2D2A, NNAT, MINPP1, DSCAM, FGL1, SPRR1A, RASGRP2, CLN6, KCNJ13, SERPINB13, CHRNA4, PCK1, ANKS1B, ATP6V0E2, KRT23, SPAG6,
PEX1, H2BC11, KIT, SSX2, FETUB, NOX5, NPHP1, COL26A1, OR11A1, ZBTB3, AHSG, CLDN15, IL22, CSH2, CAPN9, EREG, PCDHA5, SH2D3A, ISL1, MYCL, NXPH4, RNASE6, MOBP, ABCG1, SYT5,
EBP, RPL37, HNF1A, POLR1B, CDHR2, CCDC88C, CD226, ABAT, OTC, TRPM2, MBP, EFS, UGT2B17, CFHR5, HRC, VPS35, ZNF219, GP6, BIN2, SCARF1, SLC16A5, GJB3, MAPK4, RPS4X, SPTBN2,
C5AR1, LIPA, PDE11A, ARG1, RPLP2, B3GAT1, CACNA1E, RHCG, BAG1, RPL41, PNPO, RPS27A, CFAP70, C2CD2L, GYPB, TIMM44, ZNF702P, L1TD1, H3-4, FAU, CER1, RPLP0, TLL1, SLC6A2, POLL,
RPS23, CASP10, RPL27, RPS11, ZDHHC11, SEZ6L, RFPL2, RPS27, RPLP1, SIGIRR, SPINK1, MAN2B1, GJA8, CCDC86, AKAP6, SLC3A2, ENTPD2, RPL23, CKM, GABRE, TBP, HP, NELL1, BARX2, RPL36,
HRG, HTR1B, DUX1, CXCL9, C8A, CALCA, TSHB, KIF5A, IFIT3, HAL, RPS12, RPS15A, CYP27B1, F2RL2, SLC13A4, VAMP2, TM4SF4, SPIB, TOX3, PTEN, CRYGB, ARID3B, TNP1, PMCHL1, RPL32,
SH3BP1, OVOL1, RPS2, FOLR2, LCP2, ITPK1, ATG10, WNT8B, RPS18, BAAT, NOX1, SYNGR3, RPL38, NOX3, IL21, SIGLEC9, NRIP2, MRPL4, CRYM, GYPA, THY1, RPL5, NDUFV1, GJA3, OPRD1,
AKAP4, RPS29, ICAM2, ACTL8, RAG2, DEFA6, WFDC8, RPS10, UCP1, AKAP9, RNASET2, MAP3K11, RPL14, ITGB7, BTG2, MYEF2, RNASE2, NR1I3, FDXR, AFG3L2, GJA4, POMC, NELL2, KCNJ10, RPS21,
DOK2, LEFTY2, FLRT3, RPS3, EIF1, ZNF335, TRAP1, SBSPON, TBX4, RPS25, CSNK2A2, GNGT1, IGL, EMX2, SERPINB3, EIF3L, NEB, TBX1, LPA, ADORA3, DPF3, TMPRSS4, KLRB1, RAB3IL1, SLC9A2,
CEACAM8, MED14, PRPH, ERN1, CYTIP, TM4SF20, PCP4, PROM1, CCL18, CIDEB, ATP1A3, USP53, KIR2DL1, TEX13B, LRPPRC, LYVE1, DLGAP1, ZNF711, FAAH, BEST1, ACHE, CRYBB3, SEMA3G, SLC6A20, PRAMEF5,
DNASE2B, CCL13, RPS13, OGFOD2, RPS8, THAP11, PIK3CG, DNASE1L2, TPT1, RASL10A, KLK3, PRSS50, GABRA1, XCL1, COL9A3, BPNT1, UNC93A, GAB2, LGALS14, AKAP1, TELO2, SOHLH2, TMC6, HLA-DQA1, HPCA,
CLCN7, DRC4, TAAR3P, FGF23, SLC39A2, MAPK8IP3, PTPRU, INO80B, ZBP1, PAQR5, RPL9, RPS7, ETV2, TGM5, MRPL49, PAM16, DNAH2, RPS5, FUT1, SNN, NKX6-1, TRMT1, PROZ, KRT15, CEP68,
APRT, ZIC3, PRKY, NPR1, TNMD, RPL23A, DPYSL4, RO60, TRAF4, ESRRA, GABRP, CTNND2, DRD3, HINFP, TNXB, NAG18, CCR10, BPESC1, RFPL1, CCS, TPSAB1, PRSS2, MMP15, PGM5, USP20,
CERS4, IFNA7, PEX5L, KCNA10, PCOTH, BIRC3, RORC, GNRHR, RPS28, LRAT, PSD4, PHKB, METTL1, IPO4, PTAFR, IL1RN, RPL8, H4C13, RPS24, MACROD1, ACE2, WAS, CCL4, ELP6, LRTM1,
CELSR2, PTCD1, NOP53, EMCN, RPL39, RAD9A, PRPF31, RCE1, FOLR3, NDST2, CHRNB2, EFCC1, DNASE1, RFPL3S, GPM6B, PLA2G2E, IL10RA, F12, MAGEC3, HDAC6, TRPV1, SLCO4A1, IFNA21, TAOK1, RPL15,
NAP1L2, GP1BA, HUWE1, AP1G2, IL1RAPL2, ZNF592, CAMKK2, TFR2, HYAL3, PPFIA1, MNX1, RPGR, RPS3A, SLC28A1, TMA7, GPR137, RPL10, CLUL1, MOS, PCDH11Y, IL3, ACOX2, TBL3, ATP9B, EPHA1,
RPL13, LILRB4, CCR7, TFEC, PLIN1, SCUBE2, BRAP, HTR3B, MEN1, SEMA3E, ZNF423, SCN9A, DAO, PGLYRP4, UCN, RAI1, MAML3, GAA, COQ4, SNAPC4, FAM107A, RPS14, GET3, LRP2, TBX21,
RLN1

Set: SF539
